FOXM1 (forkhead box M1)
Homo sapiens, ChEA3 tissue library, muscle

Content: genes co-expressed with the factor in samples of this tissue

Co-expressed genes (300):
NCAPH, GTSE1, TROAP, MYBL2, SPAG5, TACC3, PLK1, KIF4A, CDCA8, RAD54L, ZWINT, TPX2, CDCA5, TICRR, MCM10, ESPL1, ASF1B, KIFC1, MCM7, TRIP13, KIF18B, RUMY4, NCAPG2, DNMT1, MCM4,
HASPIN, PKMYT1, KIF2C, UBE2C, NCAPD3, TIMELESS, RRM2, FANCA, BLM, NCAPD2, CDC20, DEPDC1B, GINS2, TYMS, MCM6, PSRC1, BIRC5, RUMY2, NCAPG, PLK4, TUBA1B, PRC1, RECQL4, CDC6, RAD51AP1,
E2F1, RNASEH2A, KIF11, CKAP2L, SMC4, PAICS, LMNB1, CENPO, CENPA, ORC1, NUSAP1, RAD51, DDX12P, CDC45, NUF2, CENPU, RUMY1, FBXO5, EZH2, EME1, MCM2, RFC2, ERCC6L, NDC1, DTL,
CCNB1, GINS4, MKI67, LIG1, TK1, FANCI, DBF4, SKA3, CDK1, PIMREG, GINS1, CENPM, AURKB, BUB1B, KIF23, CDC25C, HJURP, TEDC2, E2F2, DSN1, CDCA7, JPT2, NUP188, TMPO, RFWD3,
CDK2, MIS18A, NEIL3, MTFR2, DEPDC1, KIF15, RFC3, NEMP1, CDC7, DNA2, CIP2A, CDT1, HDAC1, POLA2, USP1, MCM5, AURKA, NUP205, POLD1, CSE1L, IPO9, DSCC1, BUB3, POC1A, FANCG,
DCLRE1B, STIL, CDCA3, FEN1, TOP2A, MELK, SP9, BUB1, ZWILCH, CEP72, EXO1, CHAF1A, LMNB2, CDC25A, RRP1B, MCM3, RCC2, NASP, HMGN2, TTK, MAD2L1, SAPCD2, HELLS, CENPH, POLQ,
RFC5, XPO5, CAD, CLSPN, PTBP1, CCNA2, SGO2, POLE2, KIF18A, ILF3, CDCA4, DHFR, RACGAP1, RFC4, SMARCD1, PASK, UBE2S, INCENP, MCIDAS, MSH2, APOBEC3B, PRR11, SUPT16H, NEK2, GPRIN1,
IQGAP3, BRCA1, SACK1D, NUP85, TCOF1, KHSRP, SSRP1, UBE2T, KIF22, RUMY3, RPS2, SMC2, KPNB1, TTF2, FANCD2, NSD2, PCNA, ATAD2, RPL7A, TRAIP, HNRNPD, ARHGAP19, KHDRBS1, ECT2, CASP2,
CHTF18, XRCC6, ELAVL1, SNRPB, TCF19, ZNF887P, SMC1A, TUBB, RP11-424C20.2, SCML2, KIF14, NDC80, TOPBP1, NOLC1, CENPE, CCT4, CDCA2, BRIP1, CIT, RBBP4, TUBB4B, ILF2, WDR76, HEY1, ARHGAP11A,
H2AX, FIGNL1, MSH6, DLGAP5, BORA, HNRNPA3, CEP55, E2F6P4, FBL, CHEK1, SHCBP1, NUCLEOLIN, PSMC3IP, HDAC2, DHX9, SAE1, GMNN, RRM1, TONSL, CNIH2, SRSF2, MASTL, CCNB2, TUBG1, NUP160,
SGO1, KNTC1, DHX33, HNRNPA1, PPIA, SASS6, ANP32B, SF3B3, RMI2, CENPK, HMMR, GART, XRCC5, NUP50, RAC3, PBK, SMPD4, DONSON, ANP32E, POLE, RBBP8, SRSF1, TP73, RAD18, PRPSAP2,
UHRF1, PRIM1, HMGN1, RPL7L1, CNOT9, C18orf54, WDHD1, YWHAE, LBR, GMPS, CCDC138, PARPBP, KPNA2, SRSF7, GEMIN4, ANLN, FOXG1, CCNF, SF3B2, CCNE2, TCP1, C21orf58, SRSF3, KCNG3, CKAP2
